Organism: Homo sapiens
Source: Harmonizome dataset Reactome Pathways 2024
Set type: pathway
Association: protein-pathway associations from curated pathways
Measurement: association by literature curation

Genes (26):
ANAPC1, ANAPC10, ANAPC11, ANAPC15, ANAPC16, ANAPC2, ANAPC4, ANAPC5, ANAPC7, BUB1B, BUB3, CDC16, CDC20, CDC23, CDC26, CDC27, MAD2L1, NEK2, RPS27A, UBA52, UBB, UBC, UBE2C, UBE2D1, UBE2E1,
UBE2S

Gene list: APC-Cdc20 mediated degradation of Nek2A
Link: https://reactome.org/PathwayBrowser/#/R-HSA-179409
